Organism: Homo sapiens
Source: miEAA, NPInter mature

microRNAs (23):
hsa-miR-1183, hsa-miR-124-3p, hsa-miR-1244, hsa-miR-137-3p, hsa-miR-183-3p, hsa-miR-219a-2-3p, hsa-miR-302a-3p, hsa-miR-302b-3p, hsa-miR-302d-3p, hsa-miR-302f, hsa-miR-3179, hsa-miR-3184-5p, hsa-miR-32-3p, hsa-miR-374a-3p, hsa-miR-374b-3p, hsa-miR-423-3p, hsa-miR-4315, hsa-miR-433-3p, hsa-miR-450a-5p, hsa-miR-499a-3p, hsa-miR-526b-3p, hsa-miR-548g-3p, hsa-miR-889-3p

microRNA set: SGIP1
